Organism: Mus musculus
Source: SMPDB, Enrichment Map gene sets
Note: members projected from human orthologs

Genes (20):
- Glud1 (glutamate dehydrogenase 1)
- Ass1 (argininosuccinate synthetase 1)
- Pycr2 (pyrroline-5-carboxylate reductase family, member 2)
- Nos1 (nitric oxide synthase 1, neuronal)
- Oat (ornithine aminotransferase)
- Arg1 (arginase, liver)
- Eprs1 (glutamyl-prolyl-tRNA synthetase 1)
- Dao (D-amino acid oxidase)
- Cps1 (carbamoyl-phosphate synthetase 1)
- Rars2 (arginyl-tRNA synthetase 2, mitochondrial)
- Prodh (proline dehydrogenase)
- Got1 (glutamic-oxaloacetic transaminase 1, soluble)
- Ckb (creatine kinase, brain)
- Gamt (guanidinoacetate methyltransferase)
- Asl (argininosuccinate lyase)
- Slc25a15 (solute carrier family 25 (mitochondrial carrier ornithine transporter), member 15)
- P4ha3 (procollagen-proline, 2-oxoglutarate 4-dioxygenase (proline 4-hydroxylase), alpha polypeptide III)
- Otc (ornithine transcarbamylase)
- Aldh4a1 (aldehyde dehydrogenase 4 family, member A1)
- Gatm (glycine amidinotransferase (L-arginine:glycine amidinotransferase))

Pathway: Arginine and Proline Metabolism
Identifier: SMP0000020
